Disease: X-linked Alport syndrome
Species: Mus musculus
Database: Rat Genome Database disease ontology annotations
Description: An Alport syndrome that has material basis in mutation in the gene encoding the alpha-5 chain of basement membrane collagen type IV (COL4A5).
Identifier: DOID:0110034
Synonyms: ALPORT SYNDROME 1; ALPORT SYNDROME 1, X-LINKED RECESSIVE; ATS; ATS1; COL4A5-RELATED CONDITION; COL4A5-RELATED DISORDERS
Parent terms: is a X-linked dominant disease; is a Alport syndrome; is a Deafness
Evidence codes: IAGP association of genotype and phenotype; ISO sequence orthology

Genes annotated directly (5):
- Col4a4 (collagen, type IV, alpha 4): ISO from ClinVar PMID:12028435
- Col4a5 (collagen, type IV, alpha 5): IAGP from MouseDO; ISO from OMIM; ISO from ClinVar PMID:10094548
- Fn1 (fibronectin 1): ISO from ClinVar PMID:25741868
- Msr1 (macrophage scavenger receptor 1): ISO from ClinVar PMID:12244320
- Zc3h12c (zinc finger CCCH type containing 12C): ISO from ClinVar PMID:25741868
